regulation of lymphocyte proliferation
Homo sapiens, Harmonizome dataset GO Biological Process Annotations 2015

Any process that modulates the frequency, rate or extent of lymphocyte proliferation. (Gene Ontology, GO_0050670)

Link: http://amigo.geneontology.org/amigo/term/GO:0050670
Set type: biological process

Genes (165):
IDO1, IL4, SHH, IL13, CLC, TICAM1, AIF1, HLA-DMB, IFNG, IL12RB1, DNAJA3, NFATC2, IGF1, IRS2, BTN2A2, FOXJ1, RIPK2, CD38, IL15, IL5, NCK1, TMIGD2, HLA-G, ZNHIT1, SFTPD,
IL27, CD24, LILRB1, ZP3, VSIR, HLA-E, PTPRC, TACR1, CARD11, VTCN1, IL23A, CD74, CD81, SYK, IKZF3, CCR2, ATM, CTLA4, ZNF335, STAT5A, CD86, DLG1, EBI3, CLCF1, CCL5,
BCL6, CD274, VSIG4, EFNB1, CARMIL2, CD55, FADD, CD1D, SOX11, CD3E, MNDA, HES1, PELI1, VAV3, CD80, AHR, PNP, ITCH, IGF2, ZP4, PRDM1, PDCD1LG2, SASH3, TNFRSF13B, ZAP70,
GPAM, IL2RA, TIRAP, IL6, CD40, IL13RA1, HLA-DPA1, IHH, CD209, BCL2, PAWR, FGF10, TNFRSF4, PDE5A, NCKAP1L, IL1B, GPR183, CBLB, PRNP, MZB1, MEF2C, IL20RB, HLA-DPB1, PTPN6, PTPN22,
RC3H1, ITGAL, SPTA1, XCL1, IL6ST, GLMN, IL12A, JAK3, DHPS, LGALS3, IL23R, BMP4, LYN, CD46, CEBPB, TNFSF4, TNFSF18, BTLA, IL12B, TRAF6, TNFSF13B, PYCARD, BST1, IGFBP2, TNFRSF21,
IL18, IL2, IL21, SCGB1A1, STAT5B, CCL19, CTNNB1, IL7, BLM, TNFRSF13C, CHRNB2, CDKN1A, NDFIP1, IRF1, TNFRSF14, CORO1A, VCAM1, GAL, CD276, CD300A, RIPK3, CD59, CASP3, WNT3A, FOXP3,
IL10, TLR4, LST1, NCK2, HHLA2, PRKCQ, MIF, CD28, TGFB1, ADK, ADA, ERBB2, LRRC32, TNFSF9, TAC1
